Transcription factor: KLF8 (KLF transcription factor 8)
Species: Homo sapiens
Database: ChEA3 tissue library, circulatory
Content: genes co-expressed with the factor in samples of this tissue

Co-expressed genes (300):
POU5F2, TTC34, TEX9, RPAP2, NXNL2, FGF13, DDHD1, CCDC125, HELB, SERPINA10, FAM241A, SPATA6L, BMS1P1, EPPIN, TIGD1, BLOC1S6, MTRFR, CCDC30, NUDT16L2P, CYB5R4, NOPCHAP1, STK33, UBN2, ATP10B, ZEB2,
TRAPPC3L, ANKRD20A19P, IGFL4, CLN5, TMEM45A, PCDHA4, LHFPL5, AKR1B15, ZC3H11D, TPH2, RP11-153M7.3, ZNF154, CCDC171, TMC2, GOLGA2P5, PHC3, ASB4, ZNF670-ZNF695, PARP15, RP11-504P24.3, ERVW-1, ZNF37BP, UNC80, ZBTB37, EYS,
KLRD1, RP11-308D16.2, CYSLTR1, OLA1P3, ZDHHC15, ARID1B, ZNF37A, ACSM2A, PGBD2, GADL1, UTS2B, CC2D2B, RP11-124L9.2, GPR155, ANKLE1, TEX35, CARINH, ZNF439, GALR1, ANKRD36BP2, WDPCP, N4BP2L2, RP11-646I6.3, AL023806.1, ZNF506,
B3GAT1, NPAP1, ZNF445, SCART1, CTD-2311M21.2, B4GALNT2, CFAP69, FAM47E, NEDD4, KCNV1, KPNA5, DELEC1, CDKL5, ORC4, ZNF529, POLR1HASP, RP11-33B1.1, MIPOL1, MBD5, C4BPB, ZNF280D, HTN1, ACSM2B, INO80D, SSBP2,
LINC02898, DYNAP, MAGI2, CCDC122, CLEC4E, PFN1P2, SHPRH, ASPA, AGO3, SHISA9, ZNF233, CTD-2554C21.2, CYP46A1, KANSL1L, APOL4, RP11-1023L17.1, XRCC2, CAPS2, GLB1L3, L2HGDH, AC073333.1, CYB5R5, AP3B2, FTO, SPATA6,
STK3, ATXN3, KIAA0825, DLEU1, ZBTB20, RCOR3, SYT15, GOLGA2P11, FRK, ATP9B, AC008072.1, KIAA1328, KYNU, ZNF471, ABO, ZSCAN30, EFCAB13, VNN3P, CFL1P1, SULT1C5P, PDE6A, ZNF562, RP11-749H20.3, HLA-L, EFHC1,
DPY19L2P2, AP002962.1, ODF2L, KCNB1, LECT2, CFLAR, INTU, MORC4, EFCAB6, GLIPR1L2, ZNF480, AL136097.1, MKLN1, LRRTM2, SMAD2, PUS7L, TAC4, RP11-455G16.1, OPHN1, RP11-226E21.4, ABHD12B, ADH4, ZBTB44, SOX5, ZNF708,
ALG13, MGAT4C, ZNF347, RP11-453N18.1, CCDC148, SMG1, DNM3, SFT2D2, MUC20, TBC1D8B, WFDC1, C4orf36, RP11-231N9.1, KMT2C, HLA-DQA1, BAZ2B, KCNJ13, RP11-9J18.1, MAK, USF3, RP11-484L7.2, KIAA2012, ZBTB25, FAR2P2, STARD9,
RP11-386I23.1, GRIA1, LPP, SHC4, CCDC169, RASEF, POTEC, FCRL5, ARHGAP15, ZNF44, TSHZ2, ZNF546, LASP1NB, NAIP, SPEF2, GPR18, AC024560.3, ATXN7, SZT2, RGMA, ADGRG2, RP11-203I2.2, XKR4, NFAT5, PRDM5,
TMEM212, POU2F1, CD302, ZFP14, SPDYE16, FSIP2, NIBAN3, DIP2C-AS1, SYNE2, ADAM32, CATSPER2, KRABD5, SCAF11, ACSBG1, SBSPON, PPP5D1P, ZNF264, ZNF440, DMTF1, AL354822.1, TMEM182, IKZF3, WTIP, ZNF814, ZNF431,
FAM228B, OR11A1, INTS6, SHOC1, NPIPB4, RLIMP1, CHP2, HECTD2, TCEANC2, RDH16, SPDYE5, RP11-22B10.3, AC092881.1, CD38, ADCY2, ADGRE2, CD180, CYP4F11, SRD5A1, GRK3, SLC71A3P, SLC27A5, REL, ZNF680, RNPC3,
TMEM236, ZNF891, C2orf81, RP11-124L9.1, ANKRD10, MYORG, SLC35A3, CSF1R, EBF1, SYCP1, COL28A1, SYN3, GNAL, CALB1, DGCR5, ZNF235, LNPEP, C12orf76, ZNF207, FNTA, ESR1, ZNF736, HTRA4, ZNF788P, ATAD2B
